microRNA set: TAOK1
Species: Homo sapiens
Database: miEAA, NPInter mature

microRNAs (111):
hsa-miR-512-3p hsa-miR-30d-3p hsa-miR-320b hsa-miR-106a-3p hsa-miR-2115-3p hsa-miR-455-3p hsa-miR-944 hsa-miR-3681-3p hsa-miR-301a-3p hsa-miR-216a-3p hsa-miR-100-3p hsa-miR-320a-3p hsa-miR-222-3p hsa-miR-1183 hsa-miR-513a-3p hsa-miR-99a-3p hsa-miR-367-3p hsa-miR-130b-3p hsa-miR-520f-3p hsa-miR-30c-1-3p hsa-miR-940 hsa-miR-889-3p hsa-miR-96-3p hsa-miR-20a-3p hsa-miR-155-3p
hsa-miR-324-3p hsa-miR-93-3p hsa-miR-4429 hsa-miR-1251-5p hsa-miR-766-3p hsa-miR-429 hsa-miR-4282 hsa-miR-3144-3p hsa-miR-30e-3p hsa-miR-1298-5p hsa-miR-4279 hsa-miR-1203 hsa-miR-4295 hsa-miR-16-1-3p hsa-miR-362-3p hsa-miR-320d hsa-miR-374b-3p hsa-miR-195-3p hsa-miR-182-3p hsa-miR-24-2-5p hsa-miR-654-3p hsa-miR-27b-3p hsa-miR-941 hsa-miR-519d-3p hsa-miR-424-3p
hsa-miR-297 hsa-miR-497-3p hsa-miR-200c-3p hsa-miR-20b-3p hsa-miR-548o-3p hsa-miR-381-3p hsa-miR-2355-5p hsa-miR-15a-3p hsa-miR-2054 hsa-miR-873-5p hsa-miR-300 hsa-miR-3666 hsa-miR-377-3p hsa-miR-301b-3p hsa-miR-126-3p hsa-miR-18b-3p hsa-miR-449c-3p hsa-miR-296-3p hsa-miR-27a-3p hsa-miR-363-3p hsa-miR-188-3p hsa-miR-1255a hsa-miR-3065-3p hsa-miR-6838-5p hsa-miR-329-3p
hsa-miR-30a-3p hsa-miR-221-3p hsa-miR-15b-3p hsa-miR-485-3p hsa-miR-1323 hsa-miR-18a-3p hsa-miR-128-3p hsa-miR-454-3p hsa-miR-1255b-5p hsa-miR-197-3p hsa-miR-495-3p hsa-miR-4735-3p hsa-miR-17-3p hsa-miR-30b-3p hsa-miR-1271-5p hsa-miR-130a-3p hsa-miR-320c hsa-miR-1324 hsa-miR-3163 hsa-miR-425-3p hsa-miR-99b-3p hsa-miR-3166 hsa-miR-6884-5p hsa-miR-526b-3p hsa-miR-29b-2-5p
hsa-miR-144-3p hsa-miR-448 hsa-miR-370-3p hsa-miR-34b-3p hsa-miR-106b-3p hsa-miR-411-3p hsa-miR-1197 hsa-miR-603 hsa-miR-3127-5p hsa-miR-200b-3p hsa-miR-489-3p
